Organism: Sus scrofa
Source: Gene Ontology annotations
Aspect: biological process
Evidence codes: IBA biological aspect of ancestor; IEA electronic annotation

Genes annotated directly (2):
- FA2H (fatty acid 2-hydroxylase): involved in, IEA
- UGCG (UDP-glucose ceramide glucosyltransferase): involved in, IBA; IEA

GO term: glucosylceramide biosynthetic process
The chemical reactions and pathways resulting in the formation of glucosylceramides, any compound composed of a ceramide backbone covalently linked to a glucose. The glucose can be further elongated with the sequential addition of various carbohydrate units.
Identifier: GO:0006679
Synonyms: glucosylceramide anabolism; glucosylceramide biosynthesis; glucosylceramide formation; glucosylceramide synthesis
Parent terms: is a glucosylceramide metabolic process; is a glycosphingolipid biosynthetic process; is a ceramide biosynthetic process
